# PMC10250329-41467 2023 39104 MOESM1 ESM.pdf-3-GCM1 GCM1

Organism: Homo sapiens
Source: Enrichr library Rummagene transcription factors
Set type: gene sets mined from supplementary tables of open-access papers
Resource: https://rummagene.com/

Genes (10):
- ITGA5 (integrin subunit alpha 5)
- KRT18 (keratin 18)
- ITGA1 (integrin subunit alpha 1)
- ZEB1 (zinc finger E-box binding homeobox 1)
- CHSY1 (chondroitin sulfate synthase 1)
- THY1 (Thy-1 cell surface antigen)
- OCLN (occludin)
- MMP2 (matrix metallopeptidase 2)
- EPCAM (epithelial cell adhesion molecule)
- CDH1 (cadherin 1)

Study: PMC10250329
